GO term: chemokine receptor activity
Species: Homo sapiens
Database: Gene Ontology annotations
Description: Combining with a chemokine, and transmitting the signal from one side of the membrane to the other to initiate a change in cell activity. Chemokines are a family of small chemotactic cytokines; their name is derived from their ability to induce directed chemotaxis in nearby responsive cells. All chemokines possess a number of conserved cysteine residues involved in intramolecular disulfide bond formation. Some chemokines are considered pro-inflammatory and can be induced during an immune response to recruit cells of the immune system to a site of infection, while others are considered homeostatic and are involved in controlling the migration of cells during normal processes of tissue maintenance or development. Chemokines are found in all vertebrates, some viruses and some bacteria.
Identifier: GO:0004950
Parent terms: is a G protein-coupled chemoattractant receptor activity; is a cytokine receptor activity
Child terms with annotated genes: C-C chemokine receptor activity (26); C-X-C chemokine receptor activity (9); C-X3-C chemokine receptor activity (1)
Aspect: molecular function
Evidence codes: IBA biological aspect of ancestor; IDA direct assay; IEA electronic annotation; NAS non-traceable author statement; TAS traceable author statement

Genes annotated directly (19):
- CCR5 (C-C motif chemokine receptor 5): enables, TAS PMID:10201901; IEA
- CCR4 (C-C motif chemokine receptor 4): enables, TAS PMID:7642634; IEA
- CXCR1 (C-X-C motif chemokine receptor 1): enables, TAS PMID:1840701
- CCR3 (C-C motif chemokine receptor 3): enables, TAS PMID:10415069; IEA
- CX3CR1 (C-X3-C motif chemokine receptor 1): enables, TAS PMID:10754298
- XCR1 (X-C motif chemokine receptor 1): enables, TAS PMID:10679309; IEA
- CCR2 (C-C motif chemokine receptor 2): enables, TAS PMID:10623817; IEA
- GPR35 (G protein-coupled receptor 35): enables, IDA (part of monocyte chemotaxis; part of positive regulation of cytosolic calcium ion concentration; occurs in monocyte) PMID:25411203; IEA
- CMKLR1 (chemerin chemokine-like receptor 1): enables, TAS PMID:9425281
- CXCR3 (C-X-C motif chemokine receptor 3): enables, TAS PMID:9064356; IEA
- CCR8 (C-C motif chemokine receptor 8): enables, TAS PMID:9417093; IEA
- CCR1 (C-C motif chemokine receptor 1): enables, IDA PMID:10660125; TAS PMID:10770925; IEA
- GPR17 (G protein-coupled receptor 17): enables, TAS PMID:8558062
- ACKR2 (atypical chemokine receptor 2): enables, IDA PMID:9364936; IEA
- CCRL2 (C-C motif chemokine receptor like 2): enables, TAS PMID:9473515; IEA
- ACKR1 (atypical chemokine receptor 1 (Duffy blood group)): enables, IBA
- ACKR4 (atypical chemokine receptor 4): enables, TAS PMID:10706668; IDA PMID:23341447; IEA
- CCR6 (C-C motif chemokine receptor 6): enables, TAS PMID:11001880; IEA
- CCR9 (C-C motif chemokine receptor 9): enables, TAS PMID:10229797; IEA

Genes annotated directly: enables, IEA (5):
- CCR7 (C-C motif chemokine receptor 7)
- CXCR2 (C-X-C motif chemokine receptor 2)
- CCR10 (C-C motif chemokine receptor 10)
- CXCR6 (C-X-C motif chemokine receptor 6)
- CXCR4 (C-X-C motif chemokine receptor 4)

Complexes and other annotated entities (3):
- Chemerin-CMKLR1 receptor-ligand complex: enables, NAS PMID:35875143
- CXCL8-CXCR2 receptor-ligand complex: enables, NAS PMID:37433790
- CXCL8-CXCR1 receptor-ligand complex: enables, NAS PMID:37433790

Further genes annotated to more specific terms (7):
- GPR75 (G protein-coupled receptor 75)
- MRGPRX2 (MAS related GPR family member X2)
- GPR25 (G protein-coupled receptor 25)
- MRGPRX1 (MAS related GPR family member X1)
- CXCR5 (C-X-C motif chemokine receptor 5)
- MAS1 (MAS1 proto-oncogene, G protein-coupled receptor)
- ACKR3 (atypical chemokine receptor 3)
